Organism: Mus musculus
Source: MSigDB 2026.2.Mm, GO biological process

Members (26):
Actg2, Adh4, Adh5, Akr1a1, Aldh1a1, Aldh1a7, Aldh2, Aldh3a1, Col1a1, Esd, Gatd1, Glo1, Hagh, Haghl, Hcn2, Nr3c2, Park7, Pnkd, Rdh11, Rdh12, Scnn1a, Scnn1b, Scnn1g, Sgk1, Tgfb1,
Timp1

Set: GOBP_CELLULAR_RESPONSE_TO_ALDEHYDE
cellular response to aldehyde
Exact source: GO:0110096
